GO term: endoplasmic reticulum chaperone complex
Species: Canis lupus familiaris
Database: Gene Ontology annotations
Description: A protein complex that is located in the endoplasmic reticulum and is composed of chaperone proteins, including BiP, GRP94; CaBP1, protein disulfide isomerase (PDI), ERdj3, cyclophilin B, ERp72, GRP170, UDP-glucosyltransferase, and SDF2-L1.
Identifier: GO:0034663
Synonyms: ER chaperone complex
Parent terms: is a endoplasmic reticulum protein-containing complex
Aspect: cellular component
Evidence codes: IBA biological aspect of ancestor; IEA electronic annotation

Genes annotated directly (2):
- HYOU1 (hypoxia up-regulated 1): part of, IBA; IEA
- MZB1 (marginal zone B and B1 cell specific protein): part of, IBA; IEA

Genes annotated directly: part of, IEA (4):
- SDF2L1 (stromal cell derived factor 2 like 1)
- HSPA5 (heat shock protein family A (Hsp70) member 5)
- P4HB (prolyl 4-hydroxylase subunit beta)
- DNAJC10 (DnaJ heat shock protein family (Hsp40) member C10)
